# Colorectal Neoplasms

Organism: Homo sapiens
Source: Enrichr library DisGeNET
Set type: genes associated with a disease
Resource: https://www.disgenet.org

Genes (1072):
MAL PARP1 GSK3B ABCB5 CFLAR MDM2 CEACAM5 DNAJB1P1 SPATA13 GATA4 FES PPT1 CDHR5 MIR410 PDLIM2 PPARG MIR145 PIK3CD DNMT3A CLIC1 NF1 FBXW7 REG1A FOXM1 LRRC3B
COL4A5 GBP1 LTBR MMP7 CD24 MIR29A GUCY2C NOTCH3 SLC6A14 FGFR2 CDC5L NME1 IGF2 WNT2 MPO ZNF629 PRSS2 HCRTR1 TP53 CEACAM3 SEPTIN9 HSPA5 SELENBP1 SAT1 ATP6V0A1
LGALS3 CD226 ANG GJA1 F3 TNFRSF19 TPP1 CCL21 CXCR4 RNF43 PDHX CXCL5 CYP1A2 PEDS1 FGFRL1 SART3 MYBL2 ABCA12 KDR UNC5A PSAT1 CDKN2A ZMIZ1 NTRK2 JAK1
CDH7 STMN1 ENAH SLC12A9 CASP1 GHR KITLG TLCD5 ATM MLH1 CD274 SFXN1 CHEK2 RECK PCNA CCL5 NDP CFTR LIAT1 NR4A2 TCN2 VTA1 PMS1 GH1 SH3TC1
PAX8 DKK1 MSH6 SMAD2 DKC1 CTSB ZNF292 KLHL27 GCNT3 MIR146B GUCA2A IL1B UBE2V1 CHEK1 HAMP GNB4 CCND2 LEF1 TMSB4X EXO1 CEACAM7 UMPS ERCC1 CDH13 CRP
ADAM23 KCNK9 ICAM5 KLF9 ID1 ADAMTS1 HNF4A FASLG GLI1 MIR143 HPP1 SMAD4 TIAM1 TOP2A ABCA4 SRC ACE MIR34C ADORA3 PTCH1 VEGFC CNPPD1 APRT CHPT1 NXN
H6PD MOB1A FANCD2 PBK CTNNB1 PKM MYO1A FADS1 DNAJA3 ALOX15 FGF2 ABCC13 BMP3 CAPN10 CYP1A1 MAPK1 PHGDH RHPN2 FUCA1 ITGAM CYP2A6 RASSF1 TACSTD2 NR2F6 LGR6
ATF3 BTG4 BAD ADGRE2 MRC1 LEMD1 MIF SLCO1B3 ADAM10 LLGL1 FBN2 FOLH1 SFRP4 CD14 TGFBR1 SOX9 PTPN13 CDH3 LYPD3 SKIL COL1A2 IL18 KRAS FOS CALR
RAD51C MARCKSP1 AKT1 IFNA1 CASR CTSH CSMD1 HSD11B1 TFAP2A FSD1L MGAT4A POTEF ALOX15B HECA MYH11 PPOX EIF5A2 STARD8 GIPC2 FZD10 TGFB1 RPH3AL NUSAP1 AKT2 MAPK14
ADIPOQ SRSF3 HOXB13 IDH2 TFF3 ABCG2 MTHFD1 SAT2 NRP2 B2M ABCE1 JAG1 MT-CO1 CYP1B1 PRKCB MT-ND5 SORD LCT TXNRD1 PTGS1 MACC1 DYNLRB1 BCL2L11 FAS PRODH
ADK RBM3 NPRL2 PIK3CA MCM7 HSPH1 NKD1 BGN S100A4 PPP2R1A HLA-A CMTM3 LRIG1 GUCY1A2 FGFR3 MLH3 ARHGEF4 PHLPP1 FGF20 SIK2 FAP BAAT ABCD3 NOTCH1 SLC2A1
CDK2AP1 RREB1 LOXL2 BMP7 TRPM7 ALCAM ARL11 ICAM1 SLC16A4 ARHGEF2 IL4 PKHD1 PLK1 ABCC4 PCNX2 TPD52 FJX1 ZNF432 IGFBP1 HSPE1 RAC1 TMPRSS2 LDLR PRKCE FUS
TNFRSF10A ABCB11 IRS1 MIR203A FCGR3A TAPBP VEGFA WIF1 BCL2 CES2 GSN CD2 ABCC2 STIM2 RAP1A CLDN12 SOX17 MME PLG GRIN2A CA9 FHIT TRAP1 ROBO1 VIM
CEBPA-DT CHD5 BBC3 MIR31 ZNF569 SERPINB5 ADH1C SOX4 ERCC2 UNC5C CEMIP TIMP1 IGF1R UNG SSTR2 ZNF253 SLC22A15 PHETA1 NPAS2 GIPC1 FABP6 GDF15 MAF CD9 THBS1
PTPN11 TTYH2 CDH17 SPRY4 MMP11 CLDN3 ABCA9 MAP3K8 ABCD4 IGFBP3 BNIP3 ARHGAP24 AKR1B10 ADAM17 BRCA1 SLC39A14 CABYR PAX2 SELE CDH22 ABCA1 CDKN1B PTBP1 EGF APC2
NFATC2 GAB2 IL1RN UCHL1 ROBO4 MIR135B TIMP4 SDC1 ACP1 NTSR1 DCC CTSL MKI67 CTNNBL1 PIN1 MEGF8 RHBDD3 PSMA7 CX3CR1 HDAC1 CD44 LMAN1 DNMT1 NRCAM FCGR2A
EDN1 IDH1 E2F4 NAMPT CDC42 GSTT1 STAT3 CSK ABCB4 CTU1 NEIL1 PPP1R3A MBD4 RNF20 NOS3 NFKB1 PDPN UGT1A7 ACHE MAP2K1 CSF2 NES NHERF1 MHS6 EVL
WASF2 ADIPOR2 DKK3 TYMS SPARC LRP6 FOXL2 DKK4 EPHB1 CABLES1 MIR1226 AKAP10 MMP1 NR1H4 MIR93 CXCL12 CD55 NCOR2 BLM RASGRF1 NTN1 DSCC1 CLDN2 PATZ1 TNFSF10
EPHX1 SPDEF KLRC4-KLRK1 ESM1 BUB1 SEMA4C IDO1 MCL1 SP1 LCP1 GSTP1 NCOR1 KDM2A MUTYH CD109 AURKA RB1 REEP5 CXCR1 NR3C2 SFRP2 RET CEACAM6 TNKS SULT1A1
WSB2 FADS2 NEURL1 CHUK HSP90AA1 TXNDC5 EPHA4 PTGER4 SRSF1 RIN1 MMP3 ST6GAL1 ABCB1 CGA DDX53 MT-CO2 EP300 TYMP TJP1 ARID1A LSR EXTL3 PLD2 TNF ERBB2
DCLK1 LFNG SLC36A1 SIK3 CTLA4 CDX2 MET PRR5 NKX2-1 ENG CCND1 DNMT3B RRM2 CTNNBIP1 TAP1 GSTK1 OLFM4 DACT3 AMZ2P1 CRIPTO CXADR MEP1A DPAGT1 PPP2R1B VTI1A
NT5C DLL4 U2AF2 CASP6 EZR ABCC3 CDK1 ABCG1 SKP2 NDRG1 SLC26A3 SERPINF1 TNFRSF1B IL6 SLC22A3 CAV1 SLIT1 ABCD2 IGF1 PTP4A3 ERBB3 GPX4 MPG CXCR3 PMS2
BIRC5 PEBP1 FGFR1 LUM IFNA2 GSTM1 TNFRSF10B LEPR CLDN8 RARB RAD50 XRCC3 PLAUR IL6ST NR5A2 PTGS2 SOX2 POSTN LEP SPINK1 BAMBI FSD1 EGFR NBN THPO
ALDH2 ABCA10 HRAS SUV39H1 RETN CDH5 ESR2 SNAI2 HPGD GPI B3GNT6 PRB2 ASCC3 FZD7 SLC2A4RG PIEZO1 NIPBL DIABLO DPYSL2 KLRK1 GDF11 TERT OVOL2 AXIN2 SOD2
WDR81 ING4 TXN CD209 BUB1B POLB NME2 PIK3CG TBX3 ETV4 LSAMP NR2F2 TFPI2 HDAC2 PPARD MGLL CYP2C9 CDH1 PSMD4 ZNF763 CACUL1 FLNC BAGE ID4 GSTM3
TRMT9B STC1 MZF1 NNMT RHOA TP53BP1 DACT2 KIF2C MRE11 PLD1 EYA4 HMMR SNCG PKLR GREM1 TIMP3 PIK3R1 DSC3 NAT1 S100A8 BCHE RNF182 PLA2G2A SLC16A1 IFNG
VDR TNFSF13 CA12 CCNA2 MIR34B SLC26A6 MAGEA3 SETD2 SLC5A8 XPC THSD1 HLA-G CYP24A1 MIR130B PRKD1 SYNE1 SLCO6A1 GGH RASSF5 KRT19 MTRR EPCAM MCMBP FOLR2 IGFLR1
RASAL1 STK11 ODC1 CAVIN3 SELENOP PXN ARSF PMAIP1 MMP14 SFN LTC4S SSPN APOE KLF5 XRCC1 FAT1 TRO CD82 VCP DPYD ABCA3 CALCOCO2 ADIPOR1 APC FGF7
ERBB4 TBC1D9 HNRNPM ABCC6 PARK7 LOX UGT1A1 KLF6 XAF1 MYC MAD2L2 WRN BAX ABCB10 DHDDS UGT1A6 MAP2K2 TGFBR2 TP73 ABCB6 TK1 KLK6 MIR106B YES1 GNAS
PDGFRA IL6R PDCD4 DSC2 MIR1246 GRID1 HDAC3 TRG FMNL1 TMEM8B SCG5 CBX5 BCL10 REG3A CHFR S100A9 BCAT1 ADM ANP32A CBFB PDGFRB OGG1 GNB5 ARMCX1 PTGES
MYOD1 GJC1 PTPRD GALNT12 HIC1 RFXANK PGC TP63 HPSE CTTN PPM1E FMNL2 TP53TG1 PPRC1 TMEM97 ARNT FLCN RB1CC1 ACTB UBXN11 CRIPTO3 MMP10 ST13 TGFA HAPLN1
EIF3H NOS2 SALL4 ADAMTSL3 ZHX2 CDKN2B DONSON LGMN PAK1 CDC25C ARHGAP8 EPHA1 CDKN1A KRT18 REG4 WDR76 TFF1 PEDS1-UBE2V1 PGPEP1 XIAP HOXD9 KCNQ1OT1 ACVR2A PA2G4 FLT4
GCLC PTK7 NEIL2 KISS1 CDK4 MAPK3 SERPINE1 MIR1827 MUC5AC TCF7 IFNB1 SLIT2 RELA RASA3 RPSA BOLL HNF1A RUNX3 ADGRE5 SMC3 HSF1 MUC2 PPP1R11 L1CAM PDXP
ABCA5 S100A11 ZKSCAN3 BMP4 MCC ABCA13 ARHGDIA MIR224 TAF1B OPHN1 PKD1 GNA11 CLDN4 NRAS JPH3 GAPDH HSD11B2 PLAU EPDR1 ALOX12 ST14 MMP9 SLC5A5 CENPH MIR212
NQO1 TWIST1 HTC2 AREG PTPRH MIR21 TLR2 EIF5A HMOX1 ZBTB33 GATA5 PMM2 TIMP2 CDX1 DSC1 CSF1 ATN1 CCR5 SMC1A GSTT2 DPEP1 CPAMD8 EPHB2 TCERG1L SHH
NAT2 B4GALT1 HGF MIR26B PGF ACO2 POLR2F SFRP5 PTPRC MIR1273C SPINT1 TNFRSF9 HRH4 RASSF2 EEF1A1 MTHFR NOD2 PDX1 TNC CCR6 PSMD9 ING1 CA13 FOXQ1 AIM2
CLDN7 GAST TNFSF9 MSH3 XRCC6 CASP8 COL4A6 MMUT PROM1 LAMB3 MTOR SNAI1 BAG1 LY96 FEN1 LRP1 SEMG1 HIF1A PCDH10 CTBP1 TCF7L2 TDG STAG3 TNN PTK2
PGM1 PYCARD ETS1 GLRX3 HOXD1 PTEN ABCA8 MST1R XRCC6P5 CHKA MUC1 BECN1 COL11A1 PGR ARG1 PPARGC1B ADAMTS20 CPE HMGB1 AXIN1 SOCS1 ABCC5 CNPY2 LGR5 EPHB4
STS INSR AMACR SLC19A1 DEK KCNH2 KLRC2 CREBBP SSR1 CYP2E1 HPGDS TNFRSF4 SMUG1 EPHA2 ACKR3 CLDN1 SGO1 PRNP DLC1 MCM2 HAND1 AKR1A1 SOS1 ZFP36L2 TCF4
MSH2 STRAP CLU SFRP1 BMP2 MIR135A1 ABCA6 PER2 TFRC FOLR1 CXCR2 RAF1 SKI SEPTIN4 NTNG1 TNFRSF6B ZDHHC9 NEDD9 KLF4 GAL POLD3 POLD1 RAD18 POLE BCL2L1
SERPINE2 TLR4 APEX1 FXYD3 PLCG1 ZEB1 FPGS NFKBIA MASP2 SLC25A3 NABP1 CNOT7 SOX7 FRZB PIK3CB AGER ESR1 ACTR2 BCR ABCC8 NPR1 DHFR MYCL HNRNPF MMP2
CXCL10 FBLN2 MUC15 CASP8AP2 KCNH1 PAIP2 GPNMB MAD2L1 XPO1 ACF BAK1 ITGB2 KLK10 APAF1 TCHP TSPO LAMA1 PTTG1 TOP1 ALOX5 CXCL8 PDGFB ABCC1 MGMT PPP1R14A
PTPRU FHL1 SLC16A7 MAGEA1 LAMP3 GCLM CCNB1 ABL1 KRT20 ATP7B LAMC2 PER1 ADH1B SMAD7 COL7A1 KDM4B MAPK8 TMEFF2 ZNF436 CENPA BRAF EFEMP1
